Organism: Canis lupus familiaris
Source: Gene Ontology annotations
Aspect: biological process
Evidence codes: IBA biological aspect of ancestor; IEA electronic annotation; ISS sequence or structural similarity

Genes annotated directly (4):
- A0A8I3Q4R3: involved in, IBA; IEA
- AKIRIN1 (akirin 1): involved in, IBA; IEA
- EPHB1 (EPH receptor B1): involved in, IEA
- MSTN (myostatin): involved in, ISS

GO term: negative regulation of skeletal muscle satellite cell proliferation
Any process that stops, prevents or reduces the frequency, rate or extent of satellite cell proliferation.
Identifier: GO:1902723
Synonyms: down regulation of satellite cell proliferation; down-regulation of satellite cell proliferation; downregulation of satellite cell proliferation
Parent terms: is a regulation of skeletal muscle satellite cell proliferation; is a negative regulation of skeletal muscle cell proliferation
Regulates: negatively regulates skeletal muscle satellite cell proliferation
